microRNA set: enzyme inhibitor activity
Species: Homo sapiens
Database: miEAA, miRPathDB GO Molecular function mature

microRNAs (6):
- hsa-miR-145-5p
- hsa-miR-148a-3p
- hsa-miR-34a-5p
- hsa-miR-451a
- hsa-miR-6805-5p
- hsa-miR-96-5p
